Organism: Homo sapiens
Source: DSigDB
Evidence: PubChem bioassay activity

Targets (10):
- RXRA (retinoid X receptor alpha): Potency 2.8184 uM
- NR3C1 (nuclear receptor subfamily 3 group C member 1): Potency 15.8489 uM
- HSPB1 (heat shock protein family B (small) member 1): Potency 1.9222 uM
- THRB (thyroid hormone receptor beta): Potency 7.9433 uM
- NR1H4 (nuclear receptor subfamily 1 group H member 4): Potency 3.1623 uM
- NFKB1 (nuclear factor kappa B subunit 1): Potency 4.4668 uM; Potency 7.0795 uM
- ESR1 (estrogen receptor 1): ER Potency (uM) 0.198018 uM; Potency 0.2692 uM
- AR (androgen receptor): AR Potency (uM) 1.20237 uM
- NFE2L2 (NFE2 like bZIP transcription factor 2): Potency 1.8834 uM; Potency 1.9331 uM; Potency 8.6349 uM; Potency 9.4392 uM
- AHR (aryl hydrocarbon receptor): AhR Potency (uM) 0.0380223 uM; Potency 0.1202 uM; Potency 2.5119 uM; Potency 2.8184 uM

Compound: Benzo[k]fluoranthene
